Relations of Homo sapiens BPIFB6 in curated interaction databases, through Pathway Commons

BPIFB6 interacts with HSPA5 (BioGRID) [PMID 33961781].